# abnormality of cellular immune system

Organism: Homo sapiens
Source: Harmonizome dataset GWASdb SNP-Phenotype Associations
Set type: phenotype
Association: gene-phenotype associations by manual GWAS curation
Measurement: genetic association by data aggregation from genome-wide association and other genetic association studies

An abnormality of the morphology or counts of the cells that make up the immune system. (Human Phenotype Ontology, HP_0010987)

Genes (1637):
ACKR1, HYDIN, ST6GAL1, HLA-DQA1, ARID5B, LACC1, GGT1, HLA-DPB1, RPL22L1, HLA-DPA1, LNPEP, IKZF1, IPO8, GPX2, PTPRD, SH2B3, ITGA4, IRF8, CSMD1, FCER1A, TSBP1, ACOXL, CCND3, LUC7L, GPATCH4,
TNPO3, GLIS3, SLC22A12, CCDC122, NRXN2, SMC1B, ERAP1, SMG7, ASTN2, SNAPC4, ROBO2, HLA-B, RYR2, SP140, LIPC, KCTD10, ERGIC1, RBFOX1, FAS, MED4, TMPRSS6, GOLGB1, MGAT3, ENTPD3, CNTNAP2,
SLC2A9, CDH13, ALPL, CNTNAP5, PSD3, TNFRSF13B, SMARCB1, ABI3BP, CDK6, IL10, TNFSF15, ABO, G6PD, PDZD2, SLCO1B1, GEN1, NDUFA13, WWOX, PEX6, CDH4, PSORS1C1, IRF4, GNB1L, GPC6, TTK,
JAK2, SLF2, FAM20A, RORA, FGD6, FOXP1, ESRRG, HFE, SYN3, SGCZ, IFI16, MCPH1, SPRED2, CRHR1, GFRA1, THRB, JAKMIP1, RBM39, CTIF, POU6F2, DSCAM, ABCC3, ERG, PCDH15, LRRC4C,
IL13, VRK3, MRPS17, SHLD1, SBF2, MICA, TBC1D22A, ASIC2, RCL1, HLA-DQB1, TGM5, SORCS2, CADPS, IQGAP2, CTNNA2, KIAA1328, PLCG2, ERC2, EEF1D, APOBEC3B, ATF6, RIPK2, CEBPE, FAM162A, WNK1,
NKAIN2, BCAT2, ARHGAP15, LAMA2, MB21D2, NMRAL1, SLC39A11, CNTN5, PNPLA3, ELMO1, FILIP1, MSH3, ARHGDIB, PRKN, C6orf15, NDUFV3, ALPK3, BAK1, ANXA11, PDE4D, ARHGEF28, FLNB, TNFSF13, DOCK4, XPO7,
GPLD1, AAA1, CFAP45, GPR158, KCNMB2, CACNA1I, GPR161, DDC, LPCAT1, VARS2, INTS9, POLR1HASP, PLA2G4C, GCKR, EYS, TMEM128, STAT4, CALHM2, PDCD11, DOCK2, PYGM, ERCC3, TERT, RAB23, MRPL14,
AKNAD1, LHPP, PCSK6, SSR1, DOCK7, GEMIN4, TLCD3A, BBS2, TNS3, MAGI2, CERS5, GATAD2A, CPNE8, DNAH5, LBP, GATA3, KIRREL1, CHODL, ANKIB1, ARMC9, PSMD3, ANO2, EPS8L2, MAGI1, EBI3,
MAML2, CARINH, IRAK2, NTRK3, IL33R, PPP2R2B, SCHIP1, FCRL5, CA10, TAF1B, PCDH9, TMEM156, CACNA2D3, SLC8A1, VSIG8, CCHCR1, DCC, ARHGAP44, TNFRSF1A, CCSER1, LDLRAD3, ABCG2, SPTLC3, BLK, WDFY4,
BEST3, DLGAP1, NRCAM, CLRN2, HSD17B12, ASH1L, ALDH1L2, MBNL1, FOXN3, RABEP1, PHACTR2, ABCF2, HLA-DRA, MCOLN2, PLCB4, RDH10, C1orf115, ANKFN1, EGFR, CARD8, SORBS2, AGBL4, THSD4, PLCB1, RPTOR,
EBF1, EHD4, SDK2, SEPHS1, EIF4E3, ERC1, RELN, SPATA13, DAB2IP, TSPAN5, KCNJ3, DNAH14, TMCO4, AGAP1, RIMBP2, DNMT3B, TMPRSS4, SHISA9, ABCG1, PPP2R2C, ODF2L, N4BP2, CRIM1, UNC5C, DLG2,
CDKN2A, BRCA1, RAB5C, PRKD1, DENND1A, THSD7A, PRTG, LRRC8B, ITGB2, TACR1, NOS1AP, HLA-F-AS1, GPC5, SLC13A1, PRCP, KIF26B, PRKCE, ADCY10, FRMD4A, DAB1, KYNU, GSDMA, STAT6, GP1BA, NALF1,
PTPRM, RAMP1, USP13, UROS, RBFOX3, KCNQ5, LOC284294, DISC1, BCL2, EPS15L1, ARHGEF19, WNT3, NCOA4, TTC7A, MARCHF8, SPEF2, MATN2, SLC24A3, CTSH, SLC7A8, SPTA1, RAB31, LINC00578, DCTN5, ZNF536,
SCARA5, CADM3, MACROD2, NCK2, PTPRJ, TTC21A, PIP4K2A, EPB41L2, ETV3L, TAP2, FTCDNL1, OSBP2, ULK3, HS3ST2, LRIG1, ADAMTS18, LOC100129620, ARHGAP18, JAKMIP3, PACRG, NFASC, PIGF, ENTPD1, SPRYD4, ATXN1,
DGKB, PACSIN2, PTGR1, SORBS1, MOG, CRYL1, WLS, SMG6, BTNL2, B4GALT1, GAS7, ATP6V1G3, ANGPT1, ALDH9A1, THPO, DAP3, GPM6A, MEF2D, DOT1L, VAV3, DENND1C, KAZN, TRIM26, P4HA3, HSF2BP,
TMEM129, ZNF207, ST8SIA6, OLFML2B, GRM7, MACC1, NCOR2, GAK, ANK3, ARHGEF15, TOM1, MDC1, LPP, MDGA2, CASC15, MIR100HG, SMG1, EGFLAM, RSU1, SEC16A, NRG3, PRKAG2, CASR, MSTO2P, ADAM23,
PCNX2, UBASH3A, TMEM132D, PTBP3, ATG10, ZNF486, SLC14A2, SLIT1, C12orf42, DACH1, CMAHP, ST6GALNAC3, ZNF804B, TNS1, FCRL1, FGGY, BMPER, TMEM131L, NTNG1, C13orf42, VEPH1, MAPK4, CNTN4, TBC1D7, TACR3,
DOK6, SHC1, HCP5, COL4A2, SLIT3, CELF3, PTGER3, LARGE1, GNAL, POLE4, UTP6, CRPPA, CD5L, KIF24, PDSS2, LEF1, SPAG16, RBMS1, ZNF365, TEX2, TRHDE, TRPV4, ARB2A, RASSF5, HDAC4,
TECPR1, IGFLR1, SCUBE1, GAS2, LOC100287651, KCNIP4, USH2A, LINGO2, ME3, MTSS1, C9orf153, NLRC4, SLC30A6, PTPRE, TIMM23, PRKCZ, NAV1, TRAF5, RD3, ATF3, RABGAP1L, TEKTL1, IFIH1, LCP1, DARS1,
ZNF473, CHD2, UMODL1, ABCA10, ALDH2, RNF220, FOXJ3, INSC, ITGAL, LRP1B, CSMD2, MAP2, ASB3, LOC100130357, KMT5B, GPX6, SNX7, ESR1, KLRC4, ZNF91, ITGB5, LHFPL6, CCDC3, ZDHHC2, AGBL1,
ARHGEF10, P2RX7, FHDC1, LOC100128988, ZFP3, AOX2P, XYLT1, SHCBP1, SFMBT2, NCKAP5, LINC01551, BSPRY, TRPV2, ANKS1B, OR52E4, CDHR2, CLIC5, FSTL5, CENPO, CLDN10, HIGD1C, COL14A1, N4BP1, TMEM221, TAMM41,
RANGAP1, FBXO11, PTPRT, KCNH6, ABCA1, DNMT3A, KHDRBS3, PREX2, EFCAB11, MICU1, LDB2, MDN1, ALPK2, PEAR1, DNER, LINC00469, ACAP1, NAALAD2, FARP2, DYRK1A, APP, CDH11, RGS22, RTN4RL1, UBAP2L,
BCAS3, PCP4, SNRNP70, TMEM132C, MRPL52, AKAP9, NFATC1, DIAPH3, LRRC66, ASB2, PRKG1, SCAMP2, UNC13C, LOC339166, NRROS, ARHGEF18, TAPBPL, PPAT, IFI44L, GPX5, NHERF1, RCHY1, VWF, ACTR3, TYR,
HBA1, PRMT8, DENND4A, STXBP5, TNFRSF18, TMEM79, CASP8, HNF1A, DIRC3, NAV2, CD1E, SLC29A1, ZNF423, CPQ, AGR2, MALRD1, ARSB, CDCA7L, AUTS2, COX7B2, CDC42BPA, PTPRN2, CHMP2B, TNRC18, BRD2,
QRSL1, GRB10, ADARB1, PSORS1C2, RGSL1, ABL1, TRAPPC8, C10orf90, PKHD1, LUZP2, FMN2, FRMD6, PLEKHD1, EPHA4, SOX2-OT, PRKD2, PREP, C9orf72, GSTM3, FGF1, NUP93, LINC02389, USF1, KAT6B, SGMS1,
ADGRA2, COPZ1, DRD2, FGD4, DDAH1, SEZ6L, TENM2, CPA6, NGFR, TUSC3, NAT9, PRUNE2, PDE11A, HS6ST3, GRIK2, KCNB2, WNT7A, CSF1R, TFCP2L1, BRAP, TRPM8, AKAP6, ZNF582, MYRIP, LOC100128554,
MTPAP, ZNF608, MAD1L1, MMP14, TAF8, ATXN3, RASGRP1, STPG4, EOGT, OR6N1, AKAP13, MDH1, TNR, GABRB3, ATF5, GRK5, RDX, RORC, PDGFC, CBY2, TTC3, GNA14, ARID1B, BTRC, CRBN,
HECW1, PHF24, HK1, KDM4C, SETX, GFRA2, RFX2, PYGL, BACH2, PREPL, SAXO1, SAMM50, RPGRIP1, FCAMR, ZNF385D, IL23R, C11orf21, MYO10, PKN1, GABRA4, NTM, BMPR1B, MYO1D, FAM219B, MPI,
FAM13C, LOC284395, MORN1, PLXDC2, SGCB, NRDC, ARHGAP17, EEF1G, PLEKHA8P1, ZFTRAF1, FOXH1, DPYD, USP28, TRIM21, CELF4, MCU, PRTFDC1, PDE1C, MYOM2, AIG1, PEBP4, PPFIA2, FBXL2, EFCAB13, TMEM229B,
PAFAH1B1, GLRA3, ZNF559, ABCC4, ZFYVE19, TP63, C10orf88, PLSCR4, TNNT3, MUC22, RCVRN, UGT1A1, SLC35D4, DPEP1, RMDN2, ATRN, LAMB1, UBE2L3, STXBP6, DNAH17, ALDH7A1, IQCB1, CPEB4, YIPF7, NTRK1,
GTF2H1, ACLY, NCAPD2, AK5, ATP1A2, SPRYD7, CXCL2, LIN52, UQCC5, QPCT, WDR72, FBLN1, CFAP61, L3HYPDH, SPTLC2, KDM4D, ALAD, HLA-DQB2, GALNTL6, LOC100506403, PRPF6, PLGRKT, TAX1BP1, KHNYN, RIN3,
SOX5, TYW1, TTC24, VASP, SLC38A10, RPS11, CALN1, FBXW8, PRH1-PRR4, NBEA, CCDC174, NDUFAF2, MICB, LOC400794, EMC8, COL13A1, LRP2, TEKT5, PARP9, POC1B, TYMP, RECK, RAD50, CDKN2B-AS1, RNF32,
SLC25A16, POLR1A, SPG7, TSEN2, ABHD12, CCDC162P, LRGUK, FCRL2, CNPY4, KPNA1, CEP89, PKHD1L1, GALNT18, KIAA1217, MCTP1, SEC31A, AIM2, MEIOB, MAP1LC3B2, ASPA, COL24A1, KLHL23, OTUB1, PPIL3, ZBTB7B,
RYR3, IL4R, MCM3AP, CDH23, C21orf91-OT1, STYXL1, RNASET2, DDR2, GRIA4, HLA-C, ARHGEF11, NCSTN, TFR2, CHN2, CETP, DDR1, CDKAL1, PM20D2, HSPBAP1, APCDD1L, FCRL3, WDR35, EEF1AKMT3, CENATAC, KIDINS220,
FXR2, LINC00299, CLEC16A, CENPQ, RPA2, HIVEP3, ZNF117, MUCL3, HLA-DOB, PTPN1, RIT1, DNAAF9, TTI2, CD84, ADTRP, SLC7A7, SNORD48, MX1, BAZ1B, GABARAPL2, TESK2, ABHD10, EIF2AK1, FCRL4, ZNF148,
ITGB3, PRKAA2, SENP3, ZNF230, GRIA1, LRRTM4, EGF, CEP131, KCNH5, SH2D3A, MAP3K1, MMP26, FOXP2, ADAR, HDLBP, SP4, CGGBP1, SNTG1, RELL1, ARMC3, ATP1A4, HLA-A, FER1L4, DDX39B, RHOQ,
BTBD8, TRERF1, FCRLA, LRP1, NUF2, CLRN1-AS1, RALGAPA2, TRA2A, GABBR2, CDKL1, GALP, ZBTB39, KCNJ10, LOC284837, SURF4, TYMS, DYNC2H1, C4orf33, MTX3, SOCS5, TRIM5, WWP2, VAV2, NEIL2, ITGA11,
NCAPH2, STAB2, ELL2, EPAS1, SLCO3A1, WDR36, IL2, CCDC81, LRRC71, ZBTB25, SLCO1A2, KCNN3, KLB, PLAC9, KRTCAP2, VANGL2, SAR1A, EPO, MMP25, SV2A, NDUFAB1, RAB38, ATG2B, EXOSC7, GIPC2,
VAV1, S100A1, S100A2, TEP1, SNX29, LTA, UEVLD, A2ML1, ILF2, HCG18, FAM194C, QKI, NPR1, CKS1B, MATN4, CCDC170, NCOA3, NTMT2, LOC729911, SMYD1, SMYD2, SLC22A5, TBXAS1, SHISA6, EPS15,
DGKZ, SBF1, IGF2BP3, CACNB1, LOC286190, PAX5, COL19A1, GLI3, CCDC40, PARVB, UBE2R2, NELL1, PTGS1, TSPAN10, SLFN5, EPHB1, COL4A3, RNF175, FBLN5, ALS2CL, COL26A1, C1QTNF3-AMACR, LEPR, NFKBIL1, OSTF1,
DPY19L1P1, OR6K3, BAALC, TRIM6, SKI, TNXB, ALPK1, NMNAT1, KCNE4, RTCB, VPS41, MARK1, FCRLB, MYO5B, WDR41, GPR137C, SOCS6, LOC100507616, GNA12, SLAMF9, CD69, CCDC102B, ATXN2L, NUP210, LRRC23,
PIGN, CPEB1, ABI3, TOPAZ1, LOC100505940, ETV6, SKIC2, CDK18, LBR, PLD5, EIF2B4, REC114, TAS1R1, ZNF333, GRIK4, SLC28A3, AHCY, PYHIN1, KDELR3, SLC6A17, ABLIM1, CREB5, SLC2A12, AFAP1, RETREG2,
SYT11, CALCR, CEP72, DCPS, CLASP2, AHI1-DT, CELF2, HMGXB3, UBA6, TMF1, DHDDS, RNF14, CYFIP2, ABL2, ACO1, TGFA, TMEM182, SLC8A3, NSMAF, SLC26A3, FMNL2, RIT2, PIK3AP1, FRY, CNTN1,
PDE4B, SUCLG2, TSGA10, SH3GL2, CWC15, RALYL, ETV3, ZNF607, UFSP2, LOC100133286, GPAT4, MSANTD2, ATP6V1G2, NMT2, OSBPL3, EAF2, SLC51A, BCL2L12, GLCCI1, PMVK, ATP6V1G2-DDX39B, PLCL1, MTUS2, EFCAB6, GRM3,
CNN1, MPRIP, LOC100132735, FAM135B, CCDC180, IGSF9, OGDH, GPA33, SF3B4, SMCP, PGLYRP3, CFAP77, CLPB, PRKCH, SYT9, ABCB9, DNAH10, TAF3, LRMDA, LMBRD2, RPS6KA4, CACNA1E, ABCC6, SLC9A4, DNAL4,
CEP170B, BEND7, UPP2, NUAK2, MAP3K5, AQP4-AS1, CTSS, HLA-F, OTUD7A, SFTA2, CIITA, PTAR1, CDC42BPG, ZFAND4, SIK2, SNTG2, SNHG29, TMEM255B, NPFFR1, TBC1D14, IGFBP7, HUNK, SYNGR1, MON2, TTLL2,
VRK1, LOC100132731, LOC643962, HRH1, TENT2, DNASE2B, TEK, PROX2, TBC1D10A, DPP10, THSD7B, RBM20, TMC3, GNPTAB, PPTC7, UTRN, GSDMB, ITIH1, RAB2A, VPS13C, LOC100133207, PARD3, SMAD6, EMC9, PNOC,
PTGFR, PLCH1, PRICKLE2, BORCS8-MEF2B, PTPRR, S100B, RAB3C, MEGF10, UBAP2, CPSF2, FAM234A, HLA-H, PIGM, SORCS3, APTX, STYK1, DHODH, CNDP2, OR51E2, SGPP2, TRAPPC9, KLHL32, CHTOP, CPS1, SEC61A2,
ARMS2, AHRR, GNG2, ULK4, PLPP3, ADAM12, BRWD1, CRCP, EIF3L, POU5F1, RASAL1, SLC19A4P, HLA-J, RGS3, RAD51, KLRK1, CIT, RBM6, LOC645177, PEAK1, CSGALNACT2, HCG27, TBCA, ABR, MARCHF1,
CLIP2, AGA, PLEKHA4, ITGA2, ANGPT4, XAB2, TRMT10C, MTAP, MICAL2, MEI1, TCP11L1, CLN8, SCN9A, MSI2, SLC7A2, IL1RN, TBC1D1, ALDH3A2, LY86-AS1, FAM151A, FRMD5, GALNT15, FOXRED1, TBC1D31, SUPT3H,
TTLL5, PPA1, MICAL3, TAFA1, SGCG, WWC1, KATNB1, ZNF501, ZNF10, ARFGEF1, GALNT1, SPMIP2, FNDC3B, SLC6A6, GFM1, CD86, UBP1, NSMCE2, GRIK1, GPR75-ASB3, YES1, LPAR1, FAM184A, BFSP1, SHANK1,
SLC22A23, MANBA, MCF2L2, PCNP, PCNX1, RALB, PAK6, CHST14, VIRMA, DISP2, SMARCA4, LOC339975, PAIP2B, CARD14, MAK, TMTC4, INTS3, RARB, NMNAT2, GRIN2A, ZC3H13, CDK19, SNF8, IL40, DAG1,
IL4I1, CDA, C6orf52, FYB2, MUTYH, TMEM35A, DDX18, LAMC3, NRP1, SMOC2, ZNF132, LOC647323, CHST11, TPK1, NRXN3, CHD9, ADAMTSL3, ERBB4, PXDNL, CYP2C8, UROC1, CCT5, ZNF471, PPP2R1B, NEGR1,
GABRR2, CSTA, RASGEF1A, CNOT2, YJU2B, ITPR2, CTNND2, HAND2-AS1, RFC3, TCF12, LOC100507002, ATF2, IGF1R, TTC27, HTR1F, ZNF146, FIG4, NSD1, PLCL2, GABRG2, AVEN, PPP1R10, ENPP1, PYCR2, LOC440600,
MTCL1, USP45, SPINT2, SCAI, USP48, CRX, FLJ16171, IL26, PAX2, SCNN1A, NUP62, CAMTA2, SHROOM3, FGD3, SLX9, SEMA3C, POLR1E, JARID2, FRK, APOC1, KIAA1671, FGF12, LPA, GRIN2B, RPS6KA2,
PCDH7, DEUP1, SDHAF3, CADM1, NLRP2, P2RY2, CHID1, GOSR2, MYH13, TP53TG1, RACK1, ANK2, MBOAT1, C12orf60, NHERF2, C19orf12, ERLEC1, XPO4, PDE9A, IL1R2, ACP6, PDZRN4, EDAR, LINC00486, ABCA11P,
VTI1A, FAXC, MS4A15, SLC36A1, ECT2L, WWTR1, HCG9, DNHD1, RUNX1, CACNG4, TMPRSS7, DNAAF10, C9orf43, KTN1, DCLK1, MEMO1, LINC00540, ARMC8, NME4, FANCA, UBR3, TIMMDC1, CD80, SMARCA5, VSTM2L,
KCNK5, C8A, LOC339298, C15orf40, NUTM1, RAB7A, GSK3B, CCDC42, LVRN, CCDC25, TREML2, KCNIP1, NOD2, FAM221A, CDCP1, BTBD9, TASOR, OR10J1, SRRM4, PENK, ACSL3, RGR, FAM169BP, ASTL, TCP11L2,
PAK5, SPATC1, SUN1, SRD5A3, EIF3E, C6orf89, ASS1, TFEC, NGEF, ZNF668, NPC1L1, GDE1, CDKN1A, HMOX2, AOX1, MAP3K3, RAB10, DGKH, PRNT, F13A1, ETV5, TBC1D15, MTHFD1, PTPDC1, RASGRF2,
IKZF5, OCA2, CATSPERD, LOC100287329, ACTN4, POLR1D, DAAM1, CFTR, MPPED2, KLK11, TMCC1, RAC2, MEGF11, ADGRB1, MACROD1, LIMCH1, GBA3, DOP1A, MLPH, PRR16, KIF13B, PTPRG, CARM1, RNF181, CROT,
AHI1, APBB2, TIMCC, OR51B5, CKMT2, CALD1, C19orf38, PKN2, NEBL, ACSBG1, FXYD5, ACACA, ARHGAP31, PCDHGC4, TRIM31, VPS13D, ALKBH8, SRL, SORCS1, SERPINB11, HS3ST4, GARIN1B, LOC339862, ABCC11, CADM2,
LOC729950, FYCO1, AKAP7, FARS2, ZDHHC21, RBFOX2, KIAA0825, CDH2, ILDR1, SETBP1, MAN1A1, KANK1, CDHR3, ZBTB7C, GPR180, CELF1, NPHP4, RCC2, SKAP1, GRM5, CAPSL, CACNA1A, FAT3, RBPJ, AGTR1,
MTERF4, WHRN, MAP6D1, RBM18, OSBPL10, ETFRF1, CDSN, ATP6V1E1, LOC728755, UBE2W, IQCJ, KCNB1, ELOVL6, ARPC1A, MYCBP2, ANLN, MIPOL1, PPM1L, FAM149A, CLMP, ZNF622, GLT1D1, YAF2, RMP64, ZNF215,
NPAS2, UBE2Q1, NDUFS8, IGSF10, CRYBG1, MYL2, MAP3K7CL, MEIS2, TPM4, BMPR2, LRRK2, TCF19, TANGO2, TBCD, NOS2, TXNRD2, RPH3A, TMEM165, NKAIN3, LYN, SAMD3, FAM111B, KIF16B, PDZRN3, CPVL,
MICOS10-NBL1, DCAF4, FAM163A, THADA, MAN2A1, NUP160, SPTBN1, UBE2D3, LRP5L, KMO, SCN3A, CSPP1, MAN2B2, LINC01621, PADI3, PARD3B, CFAP299, HPF1, CD38, FGF6, SGCD, ENTREP2, PELP1, SNAP25, IRAK3,
NXPH1, OSBPL1A, ABCC5, SGK1, SNCA, SLC9A9, SEMA3E, TOX, SRGAP1, CLOCK, TRMT9B, USP3

Link: http://jjwanglab.org/gwasdb/gwasdb2/gwasdb2/go_trait/HP:0010987
